# gemfibrozil

Organism: Homo sapiens
Source: DSigDB
Evidence: text mining of abstracts

Genes named with it (8):
- CBL (Cbl proto-oncogene): PMID 22528839, 20953357, 24180432, 22919315, 22911976, 21889235
- CYGB (cytoglobin): PMID 23657159, 21368757, 20592724, 20931329, 20208386, 23227093
- CYP2C8 (cytochrome P450 family 2 subfamily C member 8): PMID 22472994, 22173280, 23657159, 22625877, 21368757, 23307347
- GYPE (glycophorin E (MNS blood group)): PMID 21175442, 21175442, 22028316, 22028316, 23805127, 23805127
- HLP (hyperkeratosis lenticularis perstans): PMID 23307347, 23139378, 21838784, 20931329, 20103024, 20208386
- HSD11B1 (hydroxysteroid 11-beta dehydrogenase 1): PMID 20036888, 23734746, 23677836, 20548972, 24696996, 20673179
- INS (insulin): PMID 20852089, 20852089, 23551669, 23066433, 22261942, 22261942
- NFKBIL1 (NFKB inhibitor like 1): PMID 22638872, 23307347, 23139378, 23920221, 19919292, 21297316
